ML370 Analog
Homo sapiens, Probes & Drugs

Targets (14):
- ALDH1A1 (aldehyde dehydrogenase 1 family member A1): biochemical pActivity 4.55
- ALOX15 (arachidonate 15-lipoxygenase): biochemical pActivity 4.4
- ATM (ATM serine/threonine kinase): biochemical pActivity 4.4
- CASP1 (caspase 1): biochemical pActivity 4.8
- CASP7 (caspase 7): biochemical pActivity 4.6
- FBXO3 (F-box protein 3): biochemical pActivity 4.8
- GSK3A (glycogen synthase kinase 3 alpha): biochemical pActivity 5.02
- GSK3B (glycogen synthase kinase 3 beta): biochemical pActivity 6.35
- HPGD (15-hydroxyprostaglandin dehydrogenase): biochemical pActivity 4.65
- HSD17B10 (hydroxysteroid 17-beta dehydrogenase 10): biochemical pActivity 4.4
- KDM4E (lysine demethylase 4E): biochemical pActivity 4.55
- LEF: biochemical pActivity 5.4
- TDP1 (tyrosyl-DNA phosphodiesterase 1): biochemical pActivity 4.8
- TP53 (tumor protein p53): biochemical pActivity 4.75
